Relations of Homo sapiens PRPF40B in MSigDB transcription factor motif sets, through Pathway Commons

PRPF40B has its expression controlled by HNF1A.